# RH-18

Organism: Homo sapiens
Source: Harmonizome dataset Sanger Dependency Map Cancer Cell Line Proteomics
Set type: cell line
Association: gene-cell line associations by differential expression of genes across cell lines
Measurement: protein expression by mass spectrometry

cell line derived from Rhabdomyosarcoma Tumour (Cell Model Passports, SIDM00454)

Higher abundance (99):
ZMYND11, CTPS2, MT-ATP8, BTBD8, SAP18, NDUFAF1, PIGK, AGK, UPF3B, MROH6, DDX27, RBM28, BAZ1B, ALPK3, DDX55, TTYH3, RALYL, LMNB2, VGF, SEH1L, CDCA2, RRP1B, STRN4, DDX60, SON,
RAP1A, DKC1, WRAP73, SEC63, SHROOM3, MANSC1, VMA12, CWF19L1, DRC11, DDX49, SEC61G, RNPS1, SAMM50, ALMS1, RPRD2, RNY3P9, ACTN2, INTS4, GLYR1, CUL1, SHMT1, TMEM70, POLRMT, EPPK1, MYL4,
DHRS13, ELAVL1, NOP58, C19orf25, LOC105373349, RALY, OLFML2A, ASB7, LRRC34, HNRNPA0, MSK32, ILF2, ATP2B1, RPS15, NCOA5, GPX8, CISD3, VDAC3, NUP85, RNF20, SLC6A16, RYR1, AMPH, RFC3, KHK,
NES, DLGAP5, RSRC2, HMOX2, TNPO2, FNDC3A, GPC1, CCNT1, ARVCF, PSME4, MEST, STRBP, USE1, MAP2K6, AGPAT5, MAK16, LOC100129636, KIF5C, SIM2, TOX4, GLIPR2, CDK18, DENND5B, RBMX

Lower abundance (98):
ARMC6, CD276, HPRT1, GGA2, RNF40, NANS, PPM1G, ENTPD8, TXN, H2AC3P, CLUH, WRNIP1, DHRS4, BRINP2, PSMD14, GSPT2, SSBP3, NPLOC4, FAM120A, PIKFYVE, RAB6B, PSMD11, PSMD4, PLEKHA4, DDX46,
HSCB, TTC4, PAFAH1B1, PGM5, PSMD9, EIF4G1, CDKN2AIP, PLAA, ARPC3, SCG2, DPP7, NIT1, ADH5, ARPC4, IDE, AAK1, L3MBTL3, VPS35, ARG2, NME2, RSRC1, CAPZB, RAB30, PSMC5, IFT88,
ARPC5, VPS13C, SYAP1, AAMP, STAMBP, PKN1, WNK1, APRT, METTL3, RWDD3, NSUN2, CBLL1, COPS5, BMP2K, EXOC7, PTPRF, BDH1, TUBB4B, ARPC2, MET, COPS6, PDCD10, PSMD7, TPM3, GMPPA,
PCID2, TWF2, CACNA2D2, AP1S2, NEK7, OXSR1, CLINT1, ARPC5L, WDFY1, CBFB, ENO3, PRKAR2A, CROCC, TKT, DNAJC1, MED20, ATF4, SLX9, CHMP4A, ADK, FNTA, FXN, GAMT

Link: https://cellmodelpassports.sanger.ac.uk/passports/SIDM00454
